Organism: Xenopus tropicalis
Source: Xenbase phenotype annotations

Genes whose perturbation gives this phenotype (3):
- hhex (hematopoietically expressed homeobox): CRISPR PMID:24401372
- pgat (Primordial germ cell-associated transcript protein): CRISPR PMID:24401372
- ptf1a (pancreas associated transcription factor 1a): CRISPR PMID:24401372

Phenotype: abnormal endoderm morphology
Any unspecified morphological anomaly of the endoderm, such as, for example, abnormal shape or colour.
Identifier: XPO:0101704
Synonyms: abnormal morphology of endoderm
